# Budding and maturation of HIV virion

Organism: Homo sapiens
Source: Harmonizome dataset Reactome Pathways 2024
Set type: pathway
Association: protein-pathway associations from curated pathways
Measurement: association by literature curation

Genes (29):
- UBAP1 (ubiquitin associated protein 1)
- VPS37D (VPS37D subunit of ESCRT-I)
- CHMP4A (charged multivesicular body protein 4A)
- CHMP5 (charged multivesicular body protein 5)
- VPS37B (VPS37B subunit of ESCRT-I)
- UBB (ubiquitin B)
- UBA52 (ubiquitin A-52 residue ribosomal protein fusion product 1)
- VPS4B (vacuolar protein sorting 4 homolog B)
- MVB12B (multivesicular body subunit 12B)
- VTA1 (vesicle trafficking 1)
- CHMP2B (charged multivesicular body protein 2B)
- CHMP4C (charged multivesicular body protein 4C)
- CHMP3 (charged multivesicular body protein 3)
- CHMP7 (charged multivesicular body protein 7)
- UBC (ubiquitin C)
- RPS27A (ribosomal protein S27a)
- VPS37C (VPS37C subunit of ESCRT-I)
- VPS37A (VPS37A subunit of ESCRT-I)
- CHMP2A (charged multivesicular body protein 2A)
- MVB12A (multivesicular body subunit 12A)
- PDCD6IP (programmed cell death 6 interacting protein)
- NEDD4L (NEDD4 like E3 ubiquitin protein ligase)
- VPS28 (VPS28 subunit of ESCRT-I)
- LOC124904439 (endogenous retrovirus group K member 18 Env polyprotein)
- CHMP6 (charged multivesicular body protein 6)
- VPS4A (vacuolar protein sorting 4 homolog A)
- TSG101 (tumor susceptibility 101)
- PPIA (peptidylprolyl isomerase A)
- CHMP4B (charged multivesicular body protein 4B)

Link: https://reactome.org/PathwayBrowser/#/R-HSA-162588
